Gene set: T59-Kidney Consensus
Species: Rattus norvegicus
Database: Enrichr library MoTrPAC 2023
Set type: genes responding to endurance training in rat tissues
Resource: https://motrpac-data.org/

Genes (336):
Tspan12, Ca14, Plod2, Upk3b, Ankrd26, Aldh7a1, Rnf183, Cggbp1, Ptger3, Arnt2, Exoc3l2, Rgma, Dmxl2, Fn1, Fau, Atp6v0c, Dab2ip, Phip, Mmp9, Usp53, Rhbdd2, mt-Nd2, Gulp1, Mgll, Ace2,
Gpm6a, AABR07067896.1, Rplp1, Azgp1, Mmut, Rplp2l2, Ckb, Thbs2, B3gat1, Rnf128, Tpt1, Arhgap29, Tmed7, Plekhb1, Rplp2, Crocc, Slc4a10, Fads1, Paqr7, Pp2d1, A4galt, Abca8a, Rpl21, LOC100362366, Serpinf1,
Snx3, Inmt, AABR07027137.1, Slc25a30, Tmsb10-ps6, Uba52, Sncg, Aadac, RT1-T24-3, Slco4c1, Lrtm2, Aspm, Ybx3, Utrn, Lepr, Adgrv1, Rps24, Matn1, Akap11, mt-Nd1, Rpl37a, Zfp518a, Decr1, Efr3b, Sf3b4,
Trpm7, Corin, Gtf2f1, Timp1, Rpl4, Igfbp4, Sorcs1, Mgst1, Kcnj15, Rpl12, Atp5if1, Slc9a3, Sim1, Rps17, Gabarapl3, Abcg1, Icam5, Wdr19, N4bp2, Adgrl1, Ephx2, Tp53inp2, Rgcc, Pklr, Rap1a,
Thsd4, C1galt1, Zbtb20, Itpr1, Rpsa, Cenpv, Tpi1, Rps29-ps15, Foxj2, Sult1c2, Aco1, Rassf9, Uba7, AABR07066188.1, Adgre4, Ago3, Hsd11b2, Vwa5a, MFSD14A, Hacl1, Rps26l5, Vps37c, Mib1, Matr3, Spopl,
St6galnac4, Hspb6, Myl6, NEWGENE_1587253, Iba57, Rpl13a, Chpt1, Eif3f, Tgfbr1, Erbb3, Pappa2, Ca4, Arl5b, Slc51a, Apoc2, Ndufb10, Rpl27a, Rpl18a, Hadh, Mtmr7, Rasd2, St6galnac2, Chchd10, Ptprn, Pgrmc1,
Rps6ka3, Wdfy3, Prima1, mt-Nd6, Cyp39a1, Ak2, Rpl17, Diaph2, Col15a1, Epm2aip1, Stk39, Sgpp2, Nfat5, Abcd3, Slc2a4, Oacyl, Slc26a7, Lhx1os, Prr35, Slc4a9, Spry1, Birc6, mt-Nd4l, Vim, Sf3a2,
Acsm3, Hsd17b1, Rpl32, Dio1, Rpl37l1, Rpl9-ps31, Tsku, Gsr, Igf1, Dgka, LOC108351137, Scin, Gfm1, Pxmp4, Cd99l2, Rpl26, Gsn, Fam43a, Bcar1, Slc28a1, Fxyd6, Grcc10, Fos, Slc36a4, Ndufa11,
Pdk2, Rps27, AABR07042821.1, Etfdh, Eif4ebp1, Srebf1, AABR07006120.1, Slfn2, mt-Atp6, Mybl1, Rbpms, Ftl1, Rogdi, Cast, Zfyve16, Tbc1d9, Hba-a2, Ucp2, Mx2, Megf11, Abcg2, Slc22a8, Tmc5, Pigq, Twsg1,
Dmrtc1c1, Inpp5j, Best1, AC094643.2, AABR07072207.1, Tmem213, Sox12, Fras1, Sult1c2al1, Fdft1, Ndufa12, Zyg11b, Ap2a2, Rps5, Rorc, Slco1a6, Rps16, Sult1c2a, Rpl13, Khk, Kcnq1, Apob, Gk, Por, Herpud1,
Ptpn4, Heg1, Mturn, Tnfrsf11b, A1cf, Arc, Cox5b, Slfn5, Uhmk1, Adamtsl2, Spcs3, Angpt2, Cabp1, Prelp, Tkfc, Tsc22d3, Ndufb9, Trim23, B4gat1, Lifr, Rbp4, Nat8f3, Pc, Rplp0, Hk3,
Zmiz2, Acvr1c, Pdxk, Bpnt2, Entrep3, Dpyd, Rpl41, Elovl2, Nudt2, Slc26a1, AABR07061378.1, Slc13a3, Mycl, AABR07060872.1, Cnr1, Nherf2, Slfn4, AABR07050652.1, Rps8, Anxa2, Sema3d, Dnm2, Kcnn2, Bhmt, Rab11fip1,
Rnf213, Chrdl1, Ghitm, Satb2, Sdc3, C4a, Lyz2, Cybb, Aldoa, Dmtn, Chdh, Cd48, Smg1, Cyp2c24, Hbb-b1, Jam2, Lpl, mt-Cytb, Rab25, Timd2, Zim1, Slc16a7, Tamalin, Slc13a1, Krt18,
RT1-A2, Map3k1, Rps28, Dock5, Snu13, Prom2, Hsd11b1, Egr1, R3hdm1, Pnoc, Mx1
